microRNA: gga-miR-16c-3p
Species: Gallus gallus
Database: miRDB v6.0
Method: targets predicted by MirTarget, scored from 50 to 100; a score above 80 is most likely real

Predicted targets, score 80 to 90 (86):
NMB, NBEAL1, GCNT7, CD69L, CTDSPL2, ZC3H12C, MKS1, GNPDA2, BEND3, COL11A1, DISC1, CCNG2, SGCB, TGFB2, MIOS, ENPP2, PLK1, FIRRM, TET2, TMEM68, TM9SF2, CDCA2, TMEM161B, TM7SF3, DNAJC10,
ANAPC10, GLDN, MYBPC3, SCN3A, MARCHF5, FBXO5, HPS5, PLD4, FAIM, CREB5, HSPB3, PDK4, DPP4, SREK1, BIN1, RAB21, PPM1L, EPAS1, RIN2, SCAF4, AMD1, PPP1R16B, TUSC1, MIS18BP1, SUV39H2,
GPR155, POU3F3, CALM1, CACNA1D, ZCCHC24, RAB43, E2F3, CSRNP1, ITGB6, PCDH18, NSUN7, TEAD1, USP35, KLHL42, ZYG11B, DTNBP1, BRD1, TFCP2L1, LMOD3, ALKBH2, SYNM, EIF5B, UBL3, TADA2B, ARFGEF2,
FBXO30, TTC7A, OCIAD2, RAVER2, CADPS2, FOXO1, KLHL31, ITSN2, ODR4, WDFY4, FYN

Predicted targets, score 90 to 100 (33):
- ABCC4 (ATP binding cassette subfamily C member 4)
- ADNP2 (ADNP homeobox 2)
- ANO1 (anoctamin 1)
- ARID2 (AT-rich interaction domain 2)
- ARNTL2 (aryl hydrocarbon receptor nuclear translocator-like 2)
- BRINP3 (BMP/retinoic acid inducible neural specific 3)
- CCDC117 (coiled-coil domain containing 117)
- CCSER1 (coiled-coil serine rich protein 1)
- CNTN1 (contactin 1)
- DENND6A (DENN domain containing 6A)
- DGKB (diacylglycerol kinase beta)
- ETNK1 (ethanolamine kinase 1)
- HSD17B12 (hydroxysteroid (17-beta) dehydrogenase 12)
- JAG1 (jagged canonical Notch ligand 1)
- KCNMB2 (potassium calcium-activated channel subfamily M regulatory beta subunit 2)
- KDM7A (lysine demethylase 7A)
- KIF5B (kinesin family member 5B)
- KTN1 (kinectin 1)
- MCMBP (minichromosome maintenance complex binding protein)
- NCAM1 (neural cell adhesion molecule 1)
- NXNL2 (nucleoredoxin-like 2)
- PCMTD1 (protein-L-isoaspartate (D-aspartate) O-methyltransferase domain containing 1)
- PPIF (peptidylprolyl isomerase F)
- RBM33 (RNA binding motif protein 33)
- RCL1 (RNA terminal phosphate cyclase like 1)
- RNF219 (ring finger protein 219)
- ROCK1 (Rho-associated, coiled-coil containing protein kinase 1)
- SFT2D3 (SFT2 domain containing 3)
- SORBS1 (sorbin and SH3 domain containing 1)
- XKR6 (XK related 6)
- ZDHHC17 (zinc finger DHHC-type containing 17)
- ZDHHC21 (zinc finger DHHC-type containing 21)
- ZPBP1 (zona pellucida binding protein 1)

Transcript models since retired from RefSeq, score 80 or more (111):
XM_004935493 XM_004935494 XM_004935581 XM_004936544 XM_004937551 XM_004937554 XM_004939640 XM_004939641 XM_004941529 XM_004942659 XM_004942673 XM_004942964 XM_004943460 XM_015275924 XM_015275925 XM_015276224 XM_015277279 XM_015278182 XM_015278183 XM_015279477 XM_015279485 XM_015279812 XM_015280105 XM_015280870 XM_015281876
XM_015281877 XM_015281879 XM_015282595 XM_015283026 XM_015283349 XM_015283399 XM_015284293 XM_015284294 XM_015284303 XM_015284495 XM_015284496 XM_015284497 XM_015284498 XM_015284499 XM_015284500 XM_015284501 XM_015284502 XM_015284505 XM_015284547 XM_015284690 XM_015285438 XM_015285439 XM_015286135 XM_015286869 XM_015286870
XM_015286871 XM_015288470 XM_015288471 XM_015288472 XM_015288473 XM_015288475 XM_015288476 XM_015288477 XM_015288478 XM_015288480 XM_015288481 XM_015288482 XM_015288484 XM_015288485 XM_015288486 XM_015288487 XM_015288488 XM_015288489 XM_015288490 XM_015288491 XM_015288492 XM_015288493 XM_015288494 XM_015288495 XM_015288496
XM_015288497 XM_015288498 XM_015288499 XM_015288500 XM_015288504 XM_015288508 XM_015288509 XM_015288510 XM_015288511 XM_015288514 XM_015288515 XM_015288518 XM_015288520 XM_015288984 XM_015289598 XM_015289873 XM_015291052 XM_015291203 XM_015291728 XM_015297005 XM_015297006 XM_015297009 XM_015297010 XM_015298033 XM_015298034
XM_015298035 XM_015298036 XM_015298037 XM_015298038 XM_015298040 XM_015298041 XM_015298043 XM_418719 XM_419584 XM_420736 XM_421964
